# serotonergic synapse

Organism: Macaca mulatta
Source: Gene Ontology annotations
Aspect: cellular component
Evidence codes: IEA electronic annotation

A synapse that uses serotonin as a neurotransmitter.

Genes annotated directly (1):
- HTR1B (5-hydroxytryptamine receptor 1B): is active in, IEA

Identifier: GO:0099154
Parent terms: is a synapse
